# alopecia, neurologic defects, and endocrinopathy syndrome

Organism: Drosophila melanogaster
Source: Alliance of Genome Resources disease annotations
Evidence codes: IEA electronic annotation

A syndrome characterized by alopecia, neurologic defects, and endocrinopathy that has material basis in homozygous or compound heterozygous mutation in the RBM28 gene on chromosome 7q32.1.

Associated genes (1):
- CG4806 (uncharacterized protein): implicated via orthology, IEA based on RBM28 (Hsa), rbm-28 (Cel)

Identifier: DOID:0112244
Synonyms: alopecia-progressive neurological defect-endocrinopathy syndrome; ANES; ANE syndrome; RBM28-related condition
Parent terms: is a autosomal recessive disease; is a intellectual disability; is a syndrome; is a endocrine system disease; is a alopecia
